Gene set: Regulation of Reactive Oxygen Species Metabolic Process (GO:2000377)
Species: Homo sapiens
Database: Enrichr library GO Biological Process 2026
Set type: genes annotated to a Gene Ontology biological process
Resource: http://www.geneontology.org/

Genes (61):
ACE2 ACOD1 AGT AGTR1 AKR1C1 AKR1C3 ALOX5 ARF4 BCO2 BRCA1 BST1 CBR1 CCN6 CDKN1A COQ7 CYP1B1 DCXR DHRS4 EIF6 F2 FOXM1 GADD45A GRB2 HVCN1 LRRK2
MAPK14 MMP3 NOX5 NOXA1 NOXO1 PARK7 PARL PAX2 PDGFB PDGFRB PDK3 PID1 PIKFYVE PINK1 PLIN5 PRKN RAC1 RAC2 RIPK1 RNF41 ROMO1 SHC1 SIRPA SIRT2 SIRT5
SLC25A33 SNCA SPHK2 STK17A TFAP2A TGFBR2 THBS1 TNF TP53 UCP1 ZC3H12A
